Organism: Rattus norvegicus
Source: Alliance of Genome Resources disease annotations
Evidence codes: IEA electronic annotation

Associated genes (3):
- Sms (spermine synthase): implicated via orthology, IEA based on SMS (Hsa), Sms (Dme)
- Smsl1 (spermine synthase like 1): implicated via orthology, IEA based on SMS (Hsa), Sms (Dme)
- Sms-ps2 (spermine synthase, pseudogene 2): implicated via orthology, IEA based on SMS (Hsa), Sms (Dme)

Disease: syndromic X-linked intellectual disability Snyder type
A syndromic X-linked intellectual disability characterized by mild to profound intellectual disability, facial asymmetry, marfanoid habitus, asthenic habitus, unsteady gait, thickened lower lip, nasal dysarthic speech, narrow or cleft palate, osteoporosis, kyphoscoliosis, long great toes, short stature, pectus carinatum, and myopia that has material basis in mutation in the SMS gene on chromosome Xp22.
Identifier: DOID:0060802
Synonyms: MRXSSR; SMS-related condition; SMS-related disorder; Snyder-Robinson mental retardation syndrome; Snyder-Robinson syndrome; spermine synthase deficiency
Parent terms: is a syndromic X-linked intellectual disability; is a X-linked recessive disease
